Organism: Xenopus tropicalis
Source: Alliance of Genome Resources disease annotations
Evidence codes: IEA electronic annotation

Associated genes (1):
- vps33b (vacuolar protein sorting 33 homolog B): implicated via orthology, IEA based on VPS33B (Hsa)

Disease: arthrogryposis, renal dysfunction, and cholestasis 1
An arthrogryposis, renal dysfunction, and cholestasis that has material basis in homozygous or compound heterozygous mutation in VPS33B on 15q26.1.
Identifier: DOID:0111353
Synonyms: ARCS1; biliary malformation with renal tubular insufficiency; cholestatic jaundice and renal tubular insufficiency; Lutz-Richner-Landolt syndrome; renal tubular insufficiency, cholestatic jaundice, and multiple congenital anomalies
Parent terms: is a ARC syndrome; is a Jaundice; is a Multiple Abnormalities
